# YGR054W

Organism: Saccharomyces cerevisiae
Source: YeastEnrichr library PPI Hubs BioGRID 2018
Set type: interaction partners of the named gene

Genes (51):
- RPL2B (60S ribosomal protein uL2 RPL2B)
- NAP1 (histone chaperone NAP1)
- RRI2 (Rri2p)
- NAB2 (mRNA-binding protein NAB2)
- RPS8A (40S ribosomal protein eS8 RPS8A)
- TMA108 (Tma108p)
- VID24 (glucose-induced degradation complex subunit VID24)
- TIF1 (translation initiation factor eIF4A)
- CAF20 (Caf20p)
- GIS2 (mRNA-binding translational activator GIS2)
- TMA46 (translation machinery-associated protein TMA46)
- XRN1 (chromatin-binding exonuclease XRN1)
- RPL4B (60S ribosomal protein uL4 RPL4B)
- YGR054W (translation initiation factor 2A)
- PUF2 (Puf2p)
- RPL3 (60S ribosomal protein uL3 RPL3)
- SPT5 (transcription elongation factor SPT5)
- SCP160 (Scp160p)
- BRE5 (Bre5p)
- EFT1 (elongation factor 2)
- SBP1 (Sbp1p)
- TOM1 (E3 ubiquitin-protein ligase TOM1)
- VAM6 (Vam6p)
- RPN11 (proteasome regulatory particle lid subunit RPN11)
- RPL7A (60S ribosomal protein uL30 RPL7A)
- SRO9 (Sro9p)
- DED1 (DEAD-box ATP-dependent RNA helicase DED1)
- SSD1 (mRNA-binding translational repressor SSD1)
- LSP1 (lipid-binding protein LSP1)
- RSC3 (Rsc3p)
- UBC
- DHH1 (DExD/H-box ATP-dependent RNA helicase DHH1)
- MELK
- ENP1 (snoRNA-binding rRNA-processing protein ENP1)
- DSN1 (MIND complex subunit DSN1)
- RIO2 (protein kinase RIO2)
- GCN2 (serine/threonine-protein kinase GCN2)
- TEF1 (translation elongation factor EF-1 alpha)
- RPL1B (60S ribosomal protein uL1 RPL1B)
- RPL16A (60S ribosomal protein uL13 RPL16A)
- ARB1 (ATP-binding cassette family ATPase ARB1)
- SRS2 (DNA helicase SRS2)
- RPL15B (60S ribosomal protein eL15 RPL15B)
- RPS4A (40S ribosomal protein eS4 RPS4A)
- LSM4 (U6 snRNA complex subunit LSM4)
- HTB2 (histone H2B)
- PUF3 (mRNA-binding protein PUF3)
- NPL3 (mRNA-binding protein NPL3)
- KRE33 (ribosome biosynthesis protein KRE33)
- SSB2 (Hsp70 family ATPase SSB2)
- PAB1 (polyadenylate-binding protein)
